# PD228016

Organism: Homo sapiens
Source: Probes & Drugs

Targets (4):
- NPC1 (NPC intracellular cholesterol transporter 1): biochemical pActivity 5.5
- RAB9A (RAB9A, member RAS oncogene family): biochemical pActivity 5.3
- TIMM10 (translocase of inner mitochondrial membrane 10): biochemical pActivity 5.14
- TIMM23 (translocase of inner mitochondrial membrane 23): biochemical pActivity 5.15
